Organism: Xenopus laevis
Source: Gene Ontology annotations
Aspect: biological process
Evidence codes: IEA electronic annotation

Genes annotated directly: acts upstream of or within, IEA (17):
dkc1.L, gar1.L, gar1.S, naf1.L, nop10.S, pus1.L, pus1.S, pus10.S, pus3.L, pus7.L, pus7l.L, pusl1.L, rpusd1.L, rpusd2.L, rpusd3.S, rpusd4.L, trub2.L

Further genes annotated to more specific terms (3):
nhp2.S nhp2.L tsr3.L

GO term: pseudouridine synthesis
The intramolecular conversion of uridine to pseudouridine within an RNA molecule.
Identifier: GO:0001522
Synonyms: pseudouridylation
Parent terms: is a RNA modification
Child terms with annotated genes: rRNA pseudouridine synthesis (1); tRNA pseudouridine synthesis (3); snRNA pseudouridine synthesis (2)
